GO term: galactosylgalactosylglucosylceramide beta-D-acetylgalactosaminyltransferase activity
Species: Homo sapiens
Database: Gene Ontology annotations
Description: Catalysis of the reaction: UDP-N-acetyl-D-galactosamine + alpha-D-galactosyl-(1->4)-beta-D-galactosyl-(1->4)-beta-D-glucosylceramide = UDP + beta-N-acetyl-D-galactosaminyl-(1->3)-alpha-D-galactosyl-(1->4)-beta-D-galactosyl-(1->4)-beta-D-glucosylceramide.
Identifier: GO:0047273
Synonyms: globotriosylceramide beta-1,6-N-acetylgalactosaminyltransferase activity
Parent terms: is a acetylgalactosaminyltransferase activity
Aspect: molecular function
Evidence codes: EXP inferred from experiment; IEA electronic annotation; TAS traceable author statement

Genes annotated directly (1):
- B3GALNT1 (beta-1,3-N-acetylgalactosaminyltransferase 1 (Globoside blood group)): enables, EXP PMID:10993897; TAS; IEA
